Organism: Homo sapiens
Source: Harmonizome dataset Pathway Commons Protein-Protein Interactions
Set type: interacting protein
Association: protein-protein associations from low-throughput or high-throughput protein-protein interaction data
Measurement: association by data aggregation

Genes (26):
- AKAP5 (A-kinase anchoring protein 5)
- EDN1 (endothelin 1)
- EDNRA (endothelin receptor type A)
- GNAI1 (G protein subunit alpha i1)
- GNAI2 (G protein subunit alpha i2)
- GNAI3 (G protein subunit alpha i3)
- GNAL (G protein subunit alpha L)
- GNAO1 (G protein subunit alpha o1)
- GNAS (GNAS complex locus)
- GNAZ (G protein subunit alpha z)
- HCN1 (hyperpolarization activated cyclic nucleotide gated potassium channel 1)
- HCN2 (hyperpolarization activated cyclic nucleotide gated potassium and sodium channel 2)
- HCN3 (hyperpolarization activated cyclic nucleotide gated potassium channel 3)
- HCN4 (hyperpolarization activated cyclic nucleotide gated potassium channel 4)
- IQGAP1 (IQ motif containing GTPase activating protein 1)
- PRKACA (protein kinase cAMP-activated catalytic subunit alpha)
- PRKACB (protein kinase cAMP-activated catalytic subunit beta)
- PRKACG (protein kinase cAMP-activated catalytic subunit gamma)
- PRKAR1A (protein kinase cAMP-dependent type I regulatory subunit alpha)
- PRKAR1B (protein kinase cAMP-dependent type I regulatory subunit beta)
- PRKAR2A (protein kinase cAMP-dependent type II regulatory subunit alpha)
- PRKAR2B (protein kinase cAMP-dependent type II regulatory subunit beta)
- PRKCE (protein kinase C epsilon)
- RAPGEF3 (Rap guanine nucleotide exchange factor 3)
- RAPGEF4 (Rap guanine nucleotide exchange factor 4)
- UBC (ubiquitin C)

Set: ADCY4
adenylate cyclase 4. This gene encodes a member of the family of adenylate cyclases, which are membrane-associated enzymes that catalyze the formation of the secondary messenger cyclic adenosine monophosphate (cAMP). Mouse studies show that adenylate cyclase 4, along with adenylate cyclases 2 and 3, is expressed in olfactory cilia, suggesting that several different adenylate cyclases may couple to olfactory receptors and that there may be multiple receptor-mediated mechanisms for the generation of cAMP signals. Alternative splicing results in transcript variants. [provided by RefSeq, Nov 2010] (NCBI Entrez Gene Database, 196883)
Link: http://www.ncbi.nlm.nih.gov/gene/196883
